Organism: Homo sapiens
Source: Harmonizome dataset Pathway Commons Protein-Protein Interactions
Set type: interacting protein
Association: protein-protein associations from low-throughput or high-throughput protein-protein interaction data
Measurement: association by data aggregation

Genes (90):
GNAZ, TRPC6, FLNA, KRAS, PRKCD, SYK, CD4, PRKCB, FCER1A, FYN, PDGFRB, PRKCH, LCK, PRKCG, SLC24A1, CXCL11, UBC, PRKD1, CD247, LYN, CXCL10, CTNND2, MAPK3, PRKD2, GNAI2,
TRAF2, ZAP70, PRKCQ, IFNG, GNAI1, FGR, CD3G, PRKCA, CNGA3, SPHKAP, FCER1G, HCK, SH3BP2, CCL11, EP300, PRKCZ, CNGB1, PRKD3, EEF1A1, PDGFB, TRPC3, CXCL9, GNAO1, PF4, JAK2,
RARG, CXCL13, RASA1, FZD2, TRAF6, NRG1, HRAS, BLK, CNGB3, ERBB3, CNGA1, MS4A2, IFNGR1, PRKCI, RPS6KC1, CD3E, WNT5A, CXCR3, CD3D, PRKCE, CTSB, YES1, IGHE, MBTPS1, MAPK1,
PLCG1, ORAI1, FHL2, HLA-DRB1, JAK1, ERBB2, TRPV6, BIRC3, STAT4, HLA-DRA, SLC24A2, SRC, NRAS, GNAI3, S1PR1

Set: SPHK1
sphingosine kinase 1. The protein encoded by this gene catalyzes the phosphorylation of sphingosine to form sphingosine-1-phosphate (S1P), a lipid mediator with both intra- and extracellular functions. Intracellularly, S1P regulates proliferation and survival, and extracellularly, it is a ligand for cell surface G protein-coupled receptors. This protein, and its product S1P, play a key role in TNF-alpha signaling and the NF-kappa-B activation pathway important in inflammatory, antiapoptotic, and immune processes. Alternatively spliced transcript variants encoding different isoforms have been found for this gene. [provided by RefSeq, Sep 2011] (NCBI Entrez Gene Database, 8877)
Link: http://www.ncbi.nlm.nih.gov/gene/8877
